Pyruvate Dehydrogenase E3-Binding Protein Deficiency
Rattus norvegicus, Rat Genome Database disease ontology annotations

Identifier: DOID:9003678
Synonyms: Dihydrolipoyl dehydrogenase; Lactic Acidemia due to Defect in Lipoyl-Containing Component X of the Pyruvate Dehydrogenase Complex; PDHXD; PDHX-RELATED CONDITION
Parent terms: is a pyruvate decarboxylase deficiency; is a lactic acidosis
Evidence codes: ISO sequence orthology

Genes annotated directly (1):
- Pdhx (pyruvate dehydrogenase complex, component X): ISO from CTD; ISO from OMIM; ISO from ClinVar PMID:16904023
